# GOBP_POSITIVE_REGULATION_OF_FEEDING_BEHAVIOR

Organism: Homo sapiens
Source: MSigDB 2026.2.Hs, GO biological process

positive regulation of feeding behavior

Members (12):
AGRP, CFAP20, INSL5, OPN3, OPRK1, NR4A3, GHRL, MC1R, GHSR, NPY1R, SGIP1, NPY

Exact source: GO:2000253
